Organism: Mus musculus
Source: miEAA, GO Annotations indirect mature

microRNAs (51):
- mmu-miR-301b-3p
- mmu-miR-451a
- mmu-miR-1264-3p
- mmu-miR-467g
- mmu-miR-26a-5p
- mmu-miR-33-5p
- mmu-miR-466d-5p
- mmu-miR-466d-3p
- mmu-miR-466m-3p
- mmu-miR-380-3p
- mmu-miR-466o-3p
- mmu-miR-466a-5p
- mmu-miR-297b-3p
- mmu-miR-1b-5p
- mmu-miR-377-3p
- mmu-miR-24-3p
- mmu-miR-30e-5p
- mmu-miR-297a-5p
- mmu-miR-129-5p
- mmu-miR-466e-5p
- mmu-miR-15a-5p
- mmu-miR-425-5p
- mmu-miR-758-3p
- mmu-miR-3059-5p
- mmu-miR-207
- mmu-miR-466a-3p
- mmu-miR-1a-3p
- mmu-miR-669f-3p
- mmu-miR-466l-5p
- mmu-miR-1897-3p
- mmu-miR-17-5p
- mmu-miR-34b-5p
- mmu-miR-290a-5p
- mmu-miR-467f
- mmu-miR-669g
- mmu-miR-466n-3p
- mmu-miR-541-5p
- mmu-miR-292a-5p
- mmu-miR-3093-5p
- mmu-miR-883b-5p
- mmu-miR-466i-5p
- mmu-miR-1187
- mmu-miR-17-3p
- mmu-miR-1197-3p
- mmu-miR-19b-3p
- mmu-miR-466f-3p
- mmu-miR-466p-5p
- mmu-miR-669m-3p
- mmu-miR-466e-3p
- mmu-miR-466k
- mmu-miR-205-5p

microRNA set: leucine zipper domain binding (GO:0043522)
